positive regulation of calcium ion-dependent exocytosis
Mus musculus, Gene Ontology annotations

Any process that activates or increases the frequency, rate or extent of calcium ion-dependent exocytosis.

Identifier: GO:0045956
Synonyms: up regulation of calcium ion-dependent exocytosis; up-regulation of calcium ion-dependent exocytosis; upregulation of calcium ion-dependent exocytosis
Parent terms: is a regulation of calcium ion-dependent exocytosis; is a positive regulation of regulated secretory pathway
Regulates: positively regulates calcium-ion regulated exocytosis
Child terms with annotated genes: positive regulation of calcium ion-dependent exocytosis of neurotransmitter (3); positive regulation of dense core granule exocytosis (2); positive regulation of acrosomal vesicle exocytosis (2)
Aspect: biological process
Evidence codes: IBA biological aspect of ancestor; IDA direct assay; IEA electronic annotation; IMP mutant phenotype; ISO sequence orthology; ISS sequence or structural similarity

Genes annotated directly (13):
- Arf1 (ARF GTPase 1): involved in, ISO
- Cacna1g (calcium channel, voltage-dependent, T type, alpha 1G subunit): involved in, IBA; ISO
- Cdk5 (cyclin dependent kinase 5): acts upstream of or within, IDA PMID:15123626
- Cdk5r2 (cyclin dependent kinase 5, regulatory subunit 2): acts upstream of or within, IDA PMID:15123626
- Doc2b (double C2, beta): involved in, ISS; IBA; ISO
- Kcnb1 (potassium voltage gated channel, Shab-related subfamily, member 1): involved in, ISS; ISO; IEA
- Scamp5 (secretory carrier membrane protein 5): involved in, ISS; IEA; ISO
- Stx1a (syntaxin 1A (brain)): involved in, ISS; ISO; IEA
- Stxbp1 (syntaxin binding protein 1): acts upstream of or within, IDA PMID:15123626
- Syt1 (synaptotagmin I): involved in, ISO; IEA
- Syt10 (synaptotagmin X): involved in, IMP PMID:21496647
- Syt7 (synaptotagmin VII): involved in, ISO
- Syt9 (synaptotagmin IX): involved in, ISO

Genes annotated directly: involved in, IBA (6):
- Cacna1h (calcium channel, voltage-dependent, T type, alpha 1H subunit)
- Rph3a (rabphilin 3A)
- Doc2a (double C2, alpha)
- Rph3al (rabphilin 3A-like (without C2 domains))
- Doc2g (double C2, gamma)
- Cacna1i (calcium channel, voltage-dependent, alpha 1I subunit)

Further genes annotated to more specific terms (6):
- Cacna1b (calcium channel, voltage-dependent, N type, alpha 1B subunit)
- Cadps (Ca2+-dependent secretion activator)
- Hyal3 (hyaluronoglucosaminidase 3)
- Ppp3ca (protein phosphatase 3, catalytic subunit, alpha isoform)
- Syt4 (synaptotagmin IV)
- Zp3 (zona pellucida glycoprotein 3)
